Organism: Homo sapiens
Source: Harmonizome dataset DisGeNET Gene-Disease Associations
Set type: disease
Association: gene-disease associations curated from genetic association studies
Measurement: genetic association by data aggregation from genome-wide association and other genetic association studies

Genes (102):
- ATP12A (ATPase H+/K+ transporting non-gastric alpha2 subunit)
- GZMM (granzyme M)
- IL23A (interleukin 23 subunit alpha)
- NRP2 (neuropilin 2)
- MOK (MOK protein kinase)
- VEGFA (vascular endothelial growth factor A)
- SHH (sonic hedgehog signaling molecule)
- ASIP (agouti signaling protein)
- AVPR2 (arginine vasopressin receptor 2)
- CD274 (CD274 molecule)
- ACKR5 (atypical chemokine receptor 5)
- AGER (advanced glycosylation end-product specific receptor)
- MAPK1 (mitogen-activated protein kinase 1)
- RPH3A (rabphilin 3A)
- TNF (tumor necrosis factor)
- IL1B (interleukin 1 beta)
- CLVS1 (clavesin 1)
- ATP7B (ATPase copper transporting beta)
- ACOT8 (acyl-CoA thioesterase 8)
- NPTX2 (neuronal pentraxin 2)
- SYNM (synemin)
- LEPR (leptin receptor)
- PRKCD (protein kinase C delta)
- PIK3CD (phosphatidylinositol-4,5-bisphosphate 3-kinase catalytic subunit delta)
- MTFMT (mitochondrial methionyl-tRNA formyltransferase)
- CABIN1 (calcineurin binding protein 1)
- IL17A (interleukin 17A)
- IL22 (interleukin 22)
- HCFC1 (host cell factor C1)
- TP63 (tumor protein p63)
- ATG5 (autophagy related 5)
- CXCL8 (C-X-C motif chemokine ligand 8)
- UGDH (UDP-glucose 6-dehydrogenase)
- NCKAP1 (NCK associated protein 1)
- ALB (albumin)
- FGF21 (fibroblast growth factor 21)
- ACAD8 (acyl-CoA dehydrogenase family member 8)
- ATP4A (ATPase H+/K+ transporting subunit alpha)
- POMC (proopiomelanocortin)
- AHR (aryl hydrocarbon receptor)
- RPS20 (ribosomal protein S20)
- SLC26A3 (solute carrier family 26 member 3)
- IL4 (interleukin 4)
- CYP2E1 (cytochrome P450 family 2 subfamily E member 1)
- ATP6AP2 (ATPase H+ transporting accessory protein 2)
- TRH (thyrotropin releasing hormone)
- MBL2 (mannose binding lectin 2)
- TAB3 (TGF-beta activated kinase 1 (MAP3K7) binding protein 3)
- CRP (C-reactive protein)
- PIK3CG (phosphatidylinositol-4,5-bisphosphate 3-kinase catalytic subunit gamma)
- CTNNB1 (catenin beta 1)
- FYN (FYN proto-oncogene, Src family tyrosine kinase)
- CCL3 (C-C motif chemokine ligand 3)
- SUMF2 (sulfatase modifying factor 2)
- IL15 (interleukin 15)
- SLC9A3 (solute carrier family 9 member A3)
- NAPSA (napsin A aspartic peptidase)
- FBN2 (fibrillin 2)
- ASPH (aspartate beta-hydroxylase)
- MMP13 (matrix metallopeptidase 13)
- WFS1 (wolframin ER transmembrane glycoprotein)
- CALCA (calcitonin related polypeptide alpha)
- ACR (acrosin)
- GAP43 (growth associated protein 43)
- GLUD1 (glutamate dehydrogenase 1)
- AVP (arginine vasopressin)
- WDHD1 (WD repeat and HMG-box DNA binding protein 1)
- AKT1 (AKT serine/threonine kinase 1)
- CRYL1 (crystallin lambda 1)
- MAGEL2 (MAGE family member L2)
- INSRR (insulin receptor related receptor)
- PCSK1 (proprotein convertase subtilisin/kexin type 1)
- UROD (uroporphyrinogen decarboxylase)
- H6PD (hexose-6-phosphate dehydrogenase/glucose 1-dehydrogenase)
- NAP1L1 (nucleosome assembly protein 1 like 1)
- ASPA (aspartoacylase)
- EMP1 (epithelial membrane protein 1)
- BRAF (B-Raf proto-oncogene, serine/threonine kinase)
- A1CF (APOBEC1 complementation factor)
- PLA2G15 (phospholipase A2 group XV)
- NFKB2 (nuclear factor kappa B subunit 2)
- C3 (complement C3)
- MARCHF1 (membrane associated ring-CH-type finger 1)
- PIK3CA (phosphatidylinositol-4,5-bisphosphate 3-kinase catalytic subunit alpha)
- CXCL10 (C-X-C motif chemokine ligand 10)
- ACSS2 (acyl-CoA synthetase short chain family member 2)
- TRMO (tRNA methyltransferase O)
- PIK3CB (phosphatidylinositol-4,5-bisphosphate 3-kinase catalytic subunit beta)
- BTBD8 (BTB domain containing 8)
- AQP2 (aquaporin 2)
- SEL1L (SEL1L adaptor subunit of SYVN1 ubiquitin ligase)
- RTCA (RNA 3'-terminal phosphate cyclase)
- MAX (MYC associated transcriptional regulator X)
- TFAP2B (transcription factor AP-2 beta)
- NAA25 (N-alpha-acetyltransferase 25, NatB auxiliary subunit)
- IL2 (interleukin 2)
- ASPM (assembly factor for spindle microtubules)
- ROPN1L (rhophilin associated tail protein 1 like)
- TIMP2 (TIMP metallopeptidase inhibitor 2)
- AZI2 (5-azacytidine induced 2)
- EPHB2 (EPH receptor B2)
- ACCS (1-aminocyclopropane-1-carboxylate synthase homolog (inactive))

Gene set: Central Diabetes Insipidus
Link: https://www.disgenet.org/browser/0/1/0/C0687720
